Gene list: Optic Atrophy, Hereditary, Leber
Species: Homo sapiens
Database: Harmonizome dataset HuGE Navigator Gene-Phenotype Associations
Set type: phenotype
Association: gene-phenotype associations by automated GWAS curation
Measurement: genetic association by text-mining

Genes (31):
- AIPL1 (AIP like 1 HSP90 co-chaperone)
- CEP290 (centrosomal protein 290)
- CRB1 (crumbs cell polarity complex component 1)
- CRX (cone-rod homeobox)
- CYBA (cytochrome b-245 alpha chain)
- EPHX1 (epoxide hydrolase 1)
- FAS (Fas cell surface death receptor)
- GSTM1 (glutathione S-transferase mu 1)
- GSTT1 (glutathione S-transferase theta 1)
- GUCY2D (guanylate cyclase 2D, retinal)
- MAPT (microtubule associated protein tau)
- MT-ATP6 (mitochondrially encoded ATP synthase 6)
- MT-CO3 (mitochondrially encoded cytochrome c oxidase III)
- MT-ND1 (mitochondrially encoded NADH dehydrogenase 1)
- MT-ND5 (mitochondrially encoded NADH dehydrogenase 5)
- MT-ND6 (mitochondrially encoded NADH dehydrogenase 6)
- MT-TE (mitochondrially encoded tRNA glutamic acid)
- MT-TF (mitochondrially encoded tRNA phenylalanine)
- MT-TS1 (mitochondrially encoded tRNA serine 1 (UCN))
- MTHFR (methylenetetrahydrofolate reductase)
- NOS3 (nitric oxide synthase 3)
- NQO1 (NAD(P)H quinone dehydrogenase 1)
- NR4A2 (nuclear receptor subfamily 4 group A member 2)
- OPA1 (OPA1 mitochondrial dynamin like GTPase)
- OPA3 (outer mitochondrial membrane lipid metabolism regulator OPA3)
- OPTN (optineurin)
- PARL (presenilin associated rhomboid like)
- RDH12 (retinol dehydrogenase 12)
- RPE65 (retinoid isomerohydrolase RPE65)
- SOD2 (superoxide dismutase 2)
- TP53 (tumor protein p53)
